Experiment (factor, cell type, genome): CTCF FIBROBLASTOFGINGIVA HG19
Species: Homo sapiens
Database: ChEA3, ENCODE ChIP-seq library
Content: genes bound by the factor in one ENCODE ChIP-seq experiment

Putative targets (2024):
AAAS, AADAT, AAGAB, AAMP, AANAT, AARS2, ABCA15P, ABCA17P, ABCA2, ABCB7, ABCC10, ABCD2, ABCD4, ABHD1, ABHD12, ABHD3, ABHD5, ABHD6, ABHD8, ABLIM3, ABR, ACAD10, ACBD6, ACBD7, ACCS,
ACER2, ACKR3, ACOT13, ACP2, ACTA2, ACTL8, ADAM17, ADAM22, ADAM32, ADAMTS1, ADAMTSL5, ADAP1, ADCK5, ADCYAP1, ADD2, ADGRG3, ADGRG6, ADGRL2, ADORA2B, ADPRS, ADSS2, AFF1, AFMID, AGAP2-AS1, AGFG1,
AGO1, AHCY, AKR1A1, ALCAM, ALDH5A1, ALDH7A1, ALG10, ALG13, ALG5, ALG6, ALKBH2, ALKBH4, ALKBH5, ALOXE3, ALPL, AMFR, ANAPC7, ANGPTL2, ANKFY1, ANKHD1, ANKHD1-EIF4EBP3, ANKIB1, ANKRD18DP, ANKRD2, ANKRD20A5P,
ANKRD31, ANKRD44, ANKRD46, ANKRD52, ANKRD6, ANKRD63, ANKS6, ANO3, ANO6, ANP32B, ANTXR1, ANXA2P2, ANXA7, AP2A2, AP4B1, AP4E1, APBA3, APBB1, APBB1IP, APBB2, API5, APOBEC3C, APOBEC3F, AQP3, AQR,
ARB2A, ARF4, ARF6, ARFGEF2, ARG2, ARHGAP11A, ARHGAP20, ARHGAP22, ARHGDIA, ARL2, ARL2-SNX15, ARL4A, ARL8B, ARMC10, ARMC5, ARPC3, ARPP19, ARSA, ARSK, ARV1, ASAH1, ASAP3, ASB6, ASB8, ASF1A,
ASNS, ATAD1, ATAD2B, ATE1, ATG16L1, ATG16L2, ATG7, ATN1, ATOX1, ATP10D, ATP11C, ATP1A1, ATP5ME, ATP6V0B, ATP6V0E2, ATP6V1D, ATP6V1G1, ATP6V1G2, ATP9B, AXIN1, B3GLCT, B4GALNT1, B4GALT3, BACE1, BAG1,
BAHD1, BAIAP2, BAK1, BANF1, BARX2, BATF2, BBS10, BBS12, BCAR3, BCAS4, BCAT2, BCL2L1, BCRP2, BDH2, BECN1, BEND3, BICRA, BIRC2, BIRC3, BLM, BLOC1S5, BLOC1S5-TXNDC5, BMPER, BNC2, BNIP1,
BNIP3L, BOD1L1, BOLA3, BOLA3-DT, BORCS5, BPGM, BRD7, BRF2, BRIX1, BRMS1, BSCL2, BTBD18, BTC, C1QBP, C1QL4, C1RL, C1S, C2CD3, CAB39, CAB39L, CACNA1C, CACNG7, CAD, CADM1, CALB2,
CALCRL, CALHM5, CALR3, CAMK2D, CAMK4, CAMLG, CAPG, CAPN1, CAPN5, CAPZA2, CARD8-AS1, CARM1, CARS2, CASK, CASP3, CASP7, CASTOR3P, CATSPER4, CATSPERD, CATSPERG, CATSPERT, CAV1, CBLC, CBLN2, CBR1,
CBR4, CBS, CCBE1, CCDC14, CCDC142, CCDC144A, CCDC144NL, CCDC149, CCDC163, CCDC59, CCDC6, CCDC69, CCDC7, CCDC83, CCDC88A, CCND1, CCNJ, CCNT1, CCNYL1, CCPG1, CCT2, CCZ1, CCZ1B, CD274, CD80,
CD82, CDADC1, CDC123, CDC25B, CDC27, CDC37L1, CDC42BPG, CDC42EP3, CDC42SE1, CDC73, CDCA8, CDH11, CDK17, CDK20, CDKN2A, CDKN2B, CDKN2B-AS1, CDS2, CEBPA, CEBPB, CELF1, CEMIP, CENPF, CENPV, CEP104,
CEP120, CEP135, CEP192, CEP20, CEP57L1, CERCAM, CERKL, CES3, CETN4P, CFAP251, CFAP58, CGB1, CGB2, CGRRF1, CHAC1, CHAC2, CHCHD5, CHD1L, CHD2, CHD9, CHEK2, CHGB, CHMP5, CHMP6, CHN1,
CIAO3, CIB2, CILK1, CISD3, CITED2, CLCF1, CLCN3, CLDN1, CLGN, CLIP3, CLOCK, CLTB, CLTC, CLU, CLUHP3, CLUL1, CLXN, CNIH1, CNNM1, CNNM3, CNOT7, COA3, COA5, COBLL1, COCH,
COG2, COG3, COG6, COG8, COIL, COL14A1, COL15A1, COL21A1, COL6A2, COL6A4P1, COL8A2, COMMD6, COMMD8, COMTD1, COPE, COPS4, COPS8, COPZ1, COQ10A, COQ10B, COQ2, COX15, CPAP, CPE, CPEB3,
CPLANE2, CPNE3, CPNE4, CPSF1, CRACR2A, CRBN, CREB3, CREB3L4, CREBBP, CREBL2, CREG2, CREM, CRLF3, CRTC3, CRYBB2P1, CSF1, CSK, CSNK1A1, CSNK1G2, CSPP1, CSRNP2, CSRNP3, CSTF2, CSTF3, CT62,
CTPS1, CTR9, CTSC, CUL5, CUTC, CUX1, CWF19L2, CX3CL1, CXCL2, CXCL3, CYB561D1, CYB5B, CYP4V2, CYP51A1, CYP7B1, CYRIB, DAB2, DAGLA, DAPK3, DAZAP2, DBNDD1, DCLRE1B, DCP1B, DCTN1, DCUN1D4,
DDOST, DDX46, DDX47, DDX52, DDX6, DECR1, DEF6, DEF8, DEFB123, DENND4B, DENND6B, DET1, DFFB, DGAT1, DGAT2, DGKH, DHRS13, DHRS7, DHX34, DIP2B, DIRC3, DLG3, DMAC2, DMAP1, DNAJC11,
DNAJC9, DNASE1L2, DNASE2, DNLZ, DNM1, DNM1L, DNMT3A, DNMT3B, DOC2GP, DOCK6, DOP1A, DPEP3, DPH7, DPP8, DPP9, DPY19L1, DPYSL3, DRC2, DRG2, DSTYK, DTD1, DTWD2, DUSP11, DUSP12, DUSP18,
DYNC1I1, DYNC2H1, DYNLL1, DYNLT2, DYNLT5, EARS2, ECE2, ECHDC2, ECI1, ECSIT, EDAR, EDEM2, EDN1, EEA1, EEF1A1, EEF1A2, EEF1AKMT2, EEF2K, EFHD1, EHD1, EHD2, EHD3, EI24, EID2, EID2B,
EIF1AD, EIF2B4, EIF2D, EIF3G, EIF4EBP3, EIF5B, EIPR1, ELL, ELMOD1, ELMOD3, ELOVL7, EMC9, EMID1, EML5, EMP2, ENDOG, ENOSF1, ENOX1, EOMES, EP300, EP400, EPB41L2, EPDR1, EPHA1, EPM2A,
EPN2, EPRS1, EPS8, ERAL1, ERCC5, ERCC6, ERCC6L2-AS1, ERICH6, ERLIN2, ERMN, ERMP1, ERP29, ESPL1, ETS2, ETV1, EXD1, EXD3, EXOG, EXOSC1, EXOSC3, EXOSC6, EXPH5, EXT2, EXTL3, F2R,
F5, FADS1, FADS2, FAF1, FAF2, FAM124A, FAM131C, FAM133B, FAM161B, FAM162A, FAM171A2, FAM171B, FAM199X, FAM225A, FAM225B, FAM3C, FAM43A, FAM50B, FAM66B, FAM66C, FAM8A1, FANCA, FANCI, FANCL, FARS2,
FASN, FASTKD5, FBLN1, FBXL7, FBXO34, FBXO4, FBXO42, FBXO43, FBXO46, FBXO47, FBXO6, FBXO7, FBXO9, FBXW5, FCHO2, FCHSD2, FGD6, FGF13, FGF7, FGFBP2, FHIP2A, FIBIN, FIBP, FITM2, FLNB,
FLRT3, FLT3LG, FNDC1, FNTB, FOSL2, FOXA3, FOXM1, FOXN2, FRA10AC1, FRG1, FRMD4B, FRMD6-AS1, FRY, FSCN1, FTO, FTSJ3, FUCA1, FUCA2, FUT4, FXR1, FXR2, FYN, G6PC3, GAA, GAB1,
GAB2, GABPB2, GADD45G, GALNT14, GALNT4, GAMT, GAPVD1, GATA6, GATAD1, GBA1LP, GCHFR, GDE1, GDF15, GDPD1, GEM, GEMIN4, GFM1, GFOD2, GGACT, GGCX, GGNBP1, GGT7, GHITM, GJA1, GJC3,
GK5, GLB1L3, GLIPR1L2, GLTP, GLUD2, GMFB, GMPS, GNAS, GNB1L, GNPDA1, GNPDA2, GOLM1, GOLPH3L, GOSR1, GOT2, GPATCH2, GPBP1, GPCPD1, GPHA2, GPKOW, GPR156, GPR160, GPR161, GPR26, GPR37L1,
GPR39, GPRC5A, GPRC5B, GPRIN1, GPSM2, GRAMD1B, GRAMD1C, GREB1L, GRIA1, GRIA4, GRIK4, GRIN2C, GRK2, GRK4, GRPR, GSC, GSTA4, GSTM4, GSTP1, GSTT1, GSTZ1, GTF2F1, GTPBP10, GTPBP4, GTSE1,
GUCY1B1, GUCY2EP, GUSBP1, GUSBP4, GYS1, H1-1, H1-4, H1-5, H4C4, H4C9, HAAO, HACL1, HACL2, HADHA, HADHB, HARS1, HARS2, HAUS6, HBQ1, HCG11, HCG25, HDDC3, HEATR5A, HEBP2, HECTD2,
HECW2, HELQ, HERC3, HEXIM2, HGF, HIBCH, HIC1, HIF1AN, HINT1, HINT3, HIVEP2, HLCS, HM13, HMGB3P1, HMGN3, HMGN4, HMGXB3, HMOX1, HMSD, HNRNPA2B1, HNRNPUL1, HOMER3, HOOK2, HPD, HS1BP3,
HS3ST1, HS3ST3B1, HSBP1L1, HSD17B6, HSD3B7, HSPA2, HSPA4L, HSPH1, HTR1E, HTR7, HTT-AS, HYCC2, HYKK, HYOU1, IARS1, IBA57, ICE2, IDH3G, IER2, IER3IP1, IER5L, IFFO1, IFI27L2, IFI35, IFI6,
IFITM2, IFT38, IFT46, IGBP1, IGF1, IGFBP5, IL12A, IL1RAP, IL6R, IL6ST, ILK, IMPDH2, INKA2, INO80D, INPP5E, INPP5F, INSIG2, INSYN2B, INTS1, INTS3, INTS5, INTS9, IPO9, IQGAP2, IRAG1-AS1,
IRAK2, IRAK4, IRF1, IRF9, ISOC1, ITFG1, ITGA1, ITGA10, ITGA4, ITGA6, ITGB3, ITM2C, ITPK1, ITPRID2, ITPRIPL2, IWS1, IZUMO4, JADE1, JADE2, JAK2, JAZF1, JDP2, JMY, KAT2B, KAT5,
KAT6B, KBTBD2, KCNC1, KCNF1, KCNIP4, KCNJ11, KCNJ6, KCNT1, KCNV1, KCTD10, KCTD12, KCTD18, KCTD19, KDELR1, KDM3B, KHDC4, KHK, KIAA1191, KIAA1328, KIF20B, KIF21A, KIF26B, KIF27, KIF9, KIFAP3,
KIFBP, KITLG, KIZ, KLF10, KLHDC2, KLHDC9, KLHL18, KLHL27, KLHL3, KLHL42, KRI1, KRIT1, KRTAP1-1, KRTCAP2, KY, KYAT1, LAMA2, LAMA3, LAMB2, LAMC1, LAMC3, LAMTOR5, LANCL1, LCAT, LCN10,
LDAF1, LENG1, LHX8, LIMA1, LIN7B, LIN7C, LIN9, LINC00240, LINC00254, LINC00466, LINC00482, LITAF, LIX1, LMBR1L, LMBRD1, LMCD1, LMO1, LMTK2, LOH12CR2, LPAR1, LPGAT1, LPIN3, LRIF1, LRRC15, LRRC20,
LRRC36, LRRC42, LRRC4C, LRRC59, LRRC71, LRRC8A, LRRC8C, LRRC8C-DT, LRRK2, LRRN4CL, LRRTM3, LRWD1, LSM11, LTBR, LUC7L2, LUZP1, LXN, LYPD6, LYPD6B, LYRM2, MALAT1, MALL, MAMLD1, MAN2A1, MAN2C1,
MAP3K1, MAP3K12, MAP3K20, MAP3K5, MAP4K5, MAPK14, MAPK1IP1L, MAPK8IP3, MAPT, MARCHF5, MARCHF7, MARVELD2, MAST1, MAT2B, MATK, MATN4, MAU2, MB, MBD2, MCFD2, MCIDAS, MCM3, MCM3AP-AS1, MDC1, MDM2,
MDP1, MEAF6, MECR, MED12L, MED17, MED23, MED25, MED26, MED28, MED4, MELTF, MELTF-AS1, MEST, MESTIT1, METAP1, METTL2A, METTL2B, METTL5, MFAP3L, MFGE8, MFSD11, MICAL1, MICAL3, MICU3, MIEF1,
MIEN1, MIF4GD, MIMS1, MINDY2, MIPEP, MIR100HG, MIR1247, MIR1281, MIR130A, MIR1322, MIR138-1, MIR152, MIR155, MIR155HG, MIR1915, MIR193A, MIR197, MIR22, MIR2277, MIR22HG, MIR3188, MIR3191, MIR330, MIR3939, MIR4322,
MIR449C, MIR4521, MIR636, MIS18BP1, MKKS, MKNK1, MKNK2, MLLT11, MLNR, MMAA, MME, MMP10, MMP19, MNAT1, MND1, MNMIP1, MOB1B, MOB2, MOB3A, MOB3B, MORF4L2, MOV10, MOXD1, MPPED2, MREG,
MRGPRF, MRM1, MRPL12, MRPL23, MRPL34, MRPL38, MRPL39, MRPL40, MRPL55, MRPL58, MRPS2, MRPS33, MS4A15, MSL1, MSRA, MT1DP, MTCH2, MTDH, MTERF1, MTHFD1L, MTIF2, MTIF3, MTMR6, MTMR9, MTMR9LP,
MUS81, MYBBP1A, MYBL1, MYCBPAP, MYH10, MYH7B, MYO18A, MYO1D, MYO5A, MYO9A, MYOF, MYSM1, MZT2A, MZT2B, N4BP1, N4BP2, NAA20, NAA80, NAAA, NABP2, NADK2, NAE1, NAGK, NANP, NAPB,
NAPEPLD, NAT10, NBEA, NBL1, NBN, NBPF10, NCAPH2, NCBP2, NCEH1, NCKAP1, NCKIPSD, NCOA3, NCOA4, NCOA5, NCOR1, NCSTN, NDC1, NDRG1, NDST2, NDST3, NDST4, NDUFA6, NDUFA7, NDUFAB1, NDUFAF4,
NDUFB11, NDUFB3, NDUFB7, NDUFV1, NECAP2, NEDD4, NEGR1, NEK10, NEK4, NEK5, NEURL2, NEURL3, NEXN, NF1, NF2, NFASC, NFE2, NFKBIA, NFKBIB, NFKBIL1, NFS1, NFU1, NGF, NHEJ1, NHLRC1,
NIBAN1, NIP7, NIPAL3, NIPSNAP2, NKIRAS1, NLE1, NLRX1, NMT2, NMUR1, NOB1, NOC3L, NOD1, NOL11, NOL3, NOL7, NOL9, NOM1, NOMO1, NOP10, NOXA1, NPM2, NPPC, NPR1, NPY1R, NR2C1,
NR4A3, NRF1, NRG2, NRIP2, NSG2, NSL1, NSMCE1, NSMCE4A, NSUN6, NTHL1, NTRK2, NUCB1, NUDT16L1, NUDT17, NUDT18, NUDT22, NUP160, NUP43, NUS1, NXPH3, OAF, OAS3, OCRL, ODAD1, ODAD3,
OGFRL1, OMA1, OS9, OSBPL3, OSBPL6, OSBPL7, OSGEPL1, OTUD3, OVCA2, OXTR, P3H4, P4HA1, P4HA3, P4HTM, PAFAH2, PAICS, PAIP2, PAK1, PAK6, PALM3, PANK2, PARL, PARM1, PARP1, PARP14,
PARP3, PARVA, PBLD, PCCB, PCDHA4, PCDHA6, PCDHAC1, PCDHB10, PCDHB13, PCDHB18P, PCDHB2, PCDHB5, PCDHB7, PCDHGA11, PCDHGA12, PCDHGA2, PCDHGB7, PCDHGC3, PCGF5, PCGF6, PCNA, PCNX1, PCP4, PCSK5, PDCD11,
PDCL3, PDE4A, PDGFD, PDGFRB, PDGFRL, PDLIM1, PDRG1, PDS5A, PDS5B, PDSS2, PDZD9, PEG10, PELI1, PELI2, PELO, PEMT, PEX1, PEX12, PEX5L, PF4V1, PFDN4, PFDN5, PGAM1, PHAX, PHF7,
PHKB, PHKG1, PIERCE2, PIGC, PIGF, PIGH, PIGO, PIGW, PIH1D2, PIK3IP1, PIN1, PINK1, PIP4P2, PIPOX, PIR, PITPNA, PKIG, PKN2, PKN3, PKNOX2, PKP4, PLA2G15, PLAAT4, PLCB3, PLCXD2,
PLEKHA8P1, PLEKHJ1, PLPP3, PLPP6, PLPPR5, PLRG1, PLSCR1, PLXNB3, PMPCB, PNPLA4, PODNL1, POFUT1, POFUT2, POFUT3, POLDIP3, POLH, POLM, POLR1F, POLR1H, POLR2C, POLR2D, POLR2H, POLR2J, POLR2J3, POLR2J4,
POLR3A, POLR3B, POLR3E, POM121, POMT2, POU2F1, PPA2, PPAT, PPIF, PPIH, PPM1F, PPM1K, PPP1CB, PPP1R14A, PPP1R37, PPP1R3D, PPP1R7, PPP1R9A, PPP2CB, PPP4C, PPP6C, PPT1, PRAME, PRDM1, PRDX3,
PRDX5, PRECSIT, PRELID1, PRELP, PREP, PRICKLE2, PRICKLE3, PRKAG1, PRKCA, PRKCG, PRKCQ, PRMT7, PRPF18, PRPF40B, PRPF6, PRR14, PRR16, PRRC2C, PRTFDC1, PSD3, PSMB4, PSMB5, PSMC3IP, PSMD5, PSMD6,
PSMD8, PTGER1, PTGS2, PTK2, PTP4A2, PTPN13, PTPRE, PTPRK, PTPRM, PTPRU, PUS7, PUS7L, PXDC1, PXYLP1, PYROXD1, QDPR, QSOX1, R3HCC1, RAB11A, RAB11FIP2, RAB12, RAB14, RAB1A, RAB21, RAB24,
RAB2B, RAB30, RAB31, RAB6A, RAB9A, RABGGTA, RAD1, RAD51C, RAD51D, RALGAPA1, RANBP9, RAPGEF3, RARS1, RASGEF1C, RASGRF2, RASGRP1, RAX, RBBP6, RBM10, RBM17, RBM34, RBM45, RBM47, RBM48, RBM7,
RBPJ, RCAN2, RCC2, RCHY1, REEP5, RELT, RERG, RETREG2, RETSAT, REXO2, RFC2, RFESD, RFFL, RFK, RFT1, RGMB, RGPD8, RGS2, RGS9, RHBDD2, RHOB, RHOC, RHOJ, RHOT1, RHOT2,
RIBC2, RIDA, RIGI, RIMS1, RINT1, RMDN1, RNASE8, RND1, RND3, RNF123, RNF135, RNF138P1, RNF141, RNF144A, RNF146, RNF150, RNF152, RNF216, RNF216P1, RNF217-AS1, RNF224, RNF39, RNF6, RNF7, RNLS,
ROM1, ROMO1, ROR1, RORA, RP9, RP9P, RPF2, RPGR, RPGRIP1L, RPIA, RPL10A, RPL11, RPL22L1, RPL23AP82, RPL24, RPL26, RPL26L1, RPL27A, RPL29, RPL3, RPL36, RPL36A, RPL36A-HNRNPH2, RPL38, RPL5,
RPL7L1, RPP14, RPP40, RPS10, RPS10-NUDT3, RPS15, RPS16, RPS20, RPS25, RPS28, RPS3A, RPS4X, RRP1, RRP8, RRS1, RSAD1, RSBN1L, RSF1, RSL24D1, RSPH3, RSPO2, RSPO3, RSRC1, RTL5, RTN3,
RTN4, RUBCN, RUFY2, RUFY4, RUNX1T1, RUSC2, RWDD3, RWDD4, SAAL1, SAE1, SAMD11, SARAF, SBK2, SCAF11, SCAF8, SCAMP1, SCAP, SCARA5, SCARNA2, SCCPDH, SCD5, SCG2, SCN2A, SCN3A, SCO1,
SCO2, SCRN2, SDC1, SDC2, SDHAP3, SEC14L1, SEC62, SECISBP2L, SELL, SEMA3C, SEMA3G, SEPTIN2, SERPINH1, SERTAD2, SETBP1, SETD1A, SETDB1, SF3A3, SGCD, SGCE, SGCZ, SGK1, SGMS1, SGPL1, SGSM3,
SGTA, SH3BGRL3, SH3GL1, SH3GLB1, SH3KBP1, SH3PXD2A, SHC4, SHCBP1, SIRT1, SIRT4, SKIL, SLAIN2, SLC14A2, SLC16A14, SLC16A9, SLC17A9, SLC19A1, SLC19A2, SLC22A17, SLC25A15, SLC25A22, SLC25A36, SLC25A37, SLC25A38, SLC25A4,
SLC25A44, SLC25A48, SLC25A5-AS1, SLC25A51, SLC26A6, SLC27A2, SLC2A11, SLC2A8, SLC30A5, SLC31A2, SLC35A1, SLC35B1, SLC35B2, SLC35B4, SLC35G2, SLC36A1, SLC37A2, SLC37A4, SLC38A4, SLC38A6, SLC39A1, SLC39A3, SLC44A3, SLC48A1, SLC49A4,
SLC5A10, SLC60A2, SLC61A1, SLC6A15, SLC7A14, SLC7A6OS, SLC9A5, SLK, SMAD3, SMAGP, SMARCC2, SMARCD1, SMCP, SMPD2, SMPDL3B, SMTNL2, SMYD3, SNAI3-AS1, SNAPC5, SNAPIN, SNAR-G1, SNAR-G2, SNHG11, SNHG12, SNHG20,
SNHG7, SNORA17A, SNORA52, SNORD111B, SNORD1C, SNORD50A, SNRNP40, SNRPB2, SNRPD1, SNRPF, SNTB1, SNU13, SNX13, SNX17, SNX19, SNX2, SNX3, SNX7, SOAT1, SOCS2, SOCS4, SOCS5, SORL1, SOS1, SOX13,
SPAST, SPATA20, SPATA2L, SPATA7, SPATS2, SPATS2L, SPECC1, SPECC1L, SPEF2, SPG11, SPHK2, SPIN2A, SPOCK1, SPRED2, SPRYD4, SPRYD7, SRBD1, SREK1IP1, SRF, SRGAP1, SRGAP3, SRM, SRRM3, SRRT, SRSF10,
SRSF3, SRSF4, SRSF9, SRXN1, SSBP4, SSRP1, ST6GALNAC5, STAG1, STAG2, STAM2, STARD10, STARD3, STARD7, STBD1, STEAP1, STEAP1B, STEAP2, STIP1, STK4, STX18, STX18-AS1, STX8, STXBP3, STYK1, SUFU,
SUGT1P3, SULF2, SV2B, SVEP1, SWAP70, SYCE3, SYNE2, SYNGR1, SYPL1, SYS1, SYT11, SYT7, TAB1, TADA1, TAF12, TAF13, TAF15, TAF1B, TAF1C, TAFA2, TAMM41, TATDN3, TBC1D14, TBC1D19, TBC1D25,
TBPL2, TBX1, TCHP, TCTN3, TDG, TDRD7, TDRKH, TEN1, TEN1-CDK3, TENT5C, TESK2, TEX22, TEX261, TFAP4, TFPI, TGFBI, TGOLN2, THAP2, THAP6, THAP8, THOC2, THUMPD1, THYN1, TIGD4, TIMCC,
TIMM8B, TIPARP-AS1, TIPRL, TK1, TLCD1, TLCD5, TLL2, TLR1, TLR10, TLR6, TM2D3, TM7SF3, TMBIM1, TMBIM4, TMC7, TMCC2, TMCO1, TMED1, TMED3, TMED8, TMEM106C, TMEM107, TMEM116, TMEM120A, TMEM128,
TMEM135, TMEM14A, TMEM150A, TMEM18, TMEM184A, TMEM205, TMEM219, TMEM221, TMEM222, TMEM242, TMEM255B, TMEM26, TMEM272, TMEM44, TMEM51, TMEM65, TMF1, TMOD3, TMOD4, TMPO, TMT1B, TMTC4, TMX1, TMX4, TNFRSF14,
TNFRSF21, TNIK, TNS1, TNS3, TOGARAM2, TOM1L2, TOMM20L, TOMM22, TOMM34, TOMM6, TOMM7, TOR1AIP2, TOR2A, TOX4, TP53I11, TPD52L1, TPGS2, TPH2, TPM1, TPPP3, TPST1, TRA2B, TRAF1, TRAF4, TRAF6,
TRAM1, TRAPPC11, TRAPPC4, TRAPPC5, TRHDE, TRIB3, TRIM3, TRIM41, TRIM59, TRIM61, TRIP4, TRMT10B, TRO, TRPC4AP, TRPT1, TSC2, TSC22D3, TSFM, TSLIG3C, TSPAN16, TSPAN6, TSSK3, TSSK6, TTC13, TTC33,
TTC39B, TTC4, TTC5, TTC7B, TTLL4, TTPAL, TUBA1A, TUBB2A, TUBB6, TUBBP5, TUBG1, TUBGCP5, TWSG1, TXLNB, TXNRD1, TYSND1, TYW3, U2AF1, UACA, UBA6, UBA6-DT, UBAC1, UBAP2, UBASH3B, UBE2L6,
UBE2N, UBE2O, UBE2Q2P1, UBE2Z, UBE3D, UBFD1, UBL7, UBOX5, UBR3, UBR7, UCHL5, UFL1, UGP2, ULBP1, ULK2, ULK3, UNC13B, UNC50, UNC5B, UNC79, UQCRC1, UQCRH, USP15, USP2, USP25,
USP38, USP4, USP42, USP51, USPL1, UTP25, UTP6, VGLL2, VIRMA, VPS13A, VPS13C, VPS13D, VPS18, VPS25, VPS36, VPS37A, VPS37D, VPS4A, VPS8, VRK2, VSTM4, VTI1A, VTN, WARS2, WBP2,
WDFY2, WDFY3-AS2, WDHD1, WDR27, WDR41, WDR5B, WDR7, WDR70, WDR77, WFDC10A, WIF1, WIPF2, WLS, WNT5A, WRAP73, WRNIP1, WSCD2, WWOX, XKR5, XRN2, XTBD1, XYLB, YBX3, YDJC, YKT6,
YME1L1, YTHDC2, YTHDF2, ZBBX, ZBED11, ZBTB33, ZBTB39, ZBTB45, ZBTB8A, ZC2HC1A, ZC3H10, ZC3H12D, ZC3H13, ZC3H6, ZC3H7A, ZC3H7B, ZC3HAV1, ZC4H2, ZCCHC14, ZCCHC4, ZCCHC9, ZDHHC1, ZDHHC18, ZDHHC5, ZDHHC6,
ZEB2, ZFAND4, ZFAND5, ZFC3H1, ZFP62, ZFYVE19, ZKSCAN7, ZMYM6, ZNF114, ZNF140, ZNF148, ZNF180, ZNF197, ZNF212, ZNF219, ZNF22, ZNF234, ZNF266, ZNF268, ZNF280C, ZNF282, ZNF341, ZNF346, ZNF354A, ZNF354B,
ZNF362, ZNF384, ZNF398, ZNF425, ZNF433, ZNF502, ZNF503, ZNF512, ZNF525, ZNF527, ZNF548, ZNF554, ZNF555, ZNF582, ZNF585A, ZNF589, ZNF593, ZNF594, ZNF605, ZNF607, ZNF611, ZNF621, ZNF627, ZNF638, ZNF649,
ZNF655, ZNF674, ZNF691, ZNF697, ZNF701, ZNF74, ZNF746, ZNF761, ZNF764, ZNF765, ZNF767P, ZNF781, ZNF783, ZNF785, ZNF786, ZNF799, ZNF805, ZNF814, ZNF83, ZNF841, ZNRF2, ZRANB2, ZSCAN12, ZSWIM8
